Organism: Mus musculus
Source: miEAA, NPInter mature

microRNAs (20):
- mmu-miR-106b-3p
- mmu-miR-141-3p
- mmu-miR-142a-3p
- mmu-miR-186-3p
- mmu-miR-1955-5p
- mmu-miR-1a-3p
- mmu-miR-200a-3p
- mmu-miR-206-3p
- mmu-miR-219a-2-3p
- mmu-miR-219a-5p
- mmu-miR-340-3p
- mmu-miR-361-5p
- mmu-miR-374b-3p
- mmu-miR-433-3p
- mmu-miR-493-3p
- mmu-miR-568
- mmu-miR-694
- mmu-miR-713
- mmu-miR-875-3p
- mmu-miR-877-3p

microRNA set: Yy1
